DIMETHYL 2-(2-NITROBENZYLIDENE)MALONATE
Homo sapiens, DGIdb

Targets (5):
- ATAD5 (ATPase family AAA domain containing 5): DTC
- MAPT (microtubule associated protein tau): DTC
- GLP1R (glucagon like peptide 1 receptor): DTC
- TARDBP (TAR DNA binding protein): DTC
- GMNN (geminin DNA replication inhibitor): DTC
